Organism: Homo sapiens
Source: DSigDB
Evidence: PubChem bioassay activity

Targets (4):
- ABCB1 (ATP binding cassette subfamily B member 1)
- AHR (aryl hydrocarbon receptor): Potency 14.9601 uM
- CYP1A2 (cytochrome P450 family 1 subfamily A member 2)
- NR3C1 (nuclear receptor subfamily 3 group C member 1): Potency 2.3914 uM

Compound: Zoxazolamine
